Organism: Homo sapiens
Source: miEAA, miRTarBase mature

microRNAs (84):
- hsa-miR-5088-5p
- hsa-miR-4692
- hsa-miR-4742-5p
- hsa-miR-548k
- hsa-miR-221-3p
- hsa-miR-100-5p
- hsa-miR-4446-3p
- hsa-miR-548a-5p
- hsa-miR-4721
- hsa-miR-7106-5p
- hsa-miR-6884-3p
- hsa-miR-505-3p
- hsa-miR-545-5p
- hsa-miR-548h-5p
- hsa-miR-6883-5p
- hsa-miR-7153-3p
- hsa-miR-196a-3p
- hsa-miR-6799-5p
- hsa-miR-548d-5p
- hsa-miR-181b-5p
- hsa-miR-6715b-5p
- hsa-miR-615-3p
- hsa-miR-548ak
- hsa-miR-548ab
- hsa-miR-193b-3p
- hsa-miR-548av-5p
- hsa-miR-520h
- hsa-miR-548l
- hsa-miR-548ad-5p
- hsa-miR-4796-3p
- hsa-miR-30b-3p
- hsa-miR-877-3p
- hsa-miR-6779-5p
- hsa-miR-548c-5p
- hsa-miR-124-3p
- hsa-miR-548ay-5p
- hsa-miR-548aq-5p
- hsa-miR-548j-5p
- hsa-miR-651-3p
- hsa-miR-671-5p
- hsa-miR-2909
- hsa-miR-3689a-3p
- hsa-miR-548o-5p
- hsa-miR-548w
- hsa-miR-6778-5p
- hsa-miR-6785-5p
- hsa-miR-324-3p
- hsa-miR-548au-5p
- hsa-miR-545-3p
- hsa-miR-3158-3p
- hsa-miR-548y
- hsa-miR-520g-3p
- hsa-miR-6780a-5p
- hsa-miR-548bb-5p
- hsa-miR-1273h-5p
- hsa-miR-4514
- hsa-miR-548as-5p
- hsa-miR-484
- hsa-miR-548ar-5p
- hsa-miR-892c-5p
- hsa-miR-4269
- hsa-miR-34b-5p
- hsa-miR-548ap-5p
- hsa-miR-766-3p
- hsa-miR-548ae-5p
- hsa-miR-548am-5p
- hsa-miR-3689c
- hsa-miR-149-3p
- hsa-miR-423-3p
- hsa-miR-4728-5p
- hsa-miR-506-5p
- hsa-miR-548i
- hsa-miR-559
- hsa-miR-548b-5p
- hsa-miR-941
- hsa-miR-3120-3p
- hsa-miR-128-3p
- hsa-miR-1233-5p
- hsa-miR-8054
- hsa-miR-449c-5p
- hsa-miR-326
- hsa-miR-1296-5p
- hsa-miR-2682-5p
- hsa-miR-3689b-3p

microRNA set: XRCC6
